Organism: Homo sapiens
Source: Harmonizome dataset GO Biological Process Annotations 2025
Set type: biological process
Association: gene-biological process associations from curated gene annotations
Measurement: association by literature curation

Genes (15):
ADCY1 ADCY8 AKAP5 APP CHRFAM7A EIF2AK4 EPHB2 INS LGMN RELN SHANK3 SHISA7 SLC18A3 SQSTM1 ZDHHC2

Gene set: positive regulation of long-term synaptic potentiation
Any process that activates or increases the frequency, rate or extent of long-term synaptic potentiation. (Gene Ontology, GO_1900273)
Link: http://amigo.geneontology.org/amigo/term/GO:1900273
